Transcription factor: GATA1 (GATA binding protein 1)
Species: Homo sapiens
Database: ChEA3 tissue library, other lower GI
Content: genes co-expressed with the factor in samples of this tissue

Co-expressed genes (300):
AC255361.1, CPA3, SOX10, RP4-641G12.4, RP11-761N21.2, AC234582.2, TPSB2, EHBP1L1, IQCJ-SCHIP1, ADAMTS14, HDC, LDHAP4, HRH3, CSF1R, PLN, CDH5, AQP1, SLC18A3, CNGA3, MAS1L, PLA2G2A, RP11-958N24.1, ACKR3, CEBPE, PECAM1,
ITGA7, GPR17, HOXC8, PLCB2, CCL11, RP11-641D5.1, AC096582.9, SYNPO, SLCO2B1, KLF13, CTSG, RALGDS, PKD1P1, RLBP1, NGB, HES4, HMX3, MCAM, PLXNB3, FLT4, IGSF9B, LENG8, AKAP17A, KRT1, IRF8,
ARHGAP4, PLP1, TDRD10, DPT, CLDN2, CMIP, SMYD1, KCNQ4, STAB1, GIMAP1-GIMAP5, DEFA6, SHANK3, LTA, REG4, TPSAB1, DCANP1, ARAP1, PIEZO1, TPSD1, SUN1, PRIMA1, PRG3, DEFA5, BHLHE40, DPYSL3,
RANP1, ABR, NCR2, SLC45A3, SLC22A23, ETS2, KLF4, MCF2L, IL10RA, CYTH1, HMX2, NBEAL2, CERK, PIK3C2B, MAFK, TSPAN18, MYH11, HMCN2, GRK2, GRB2, TLR12P, DOT1L, ATP1B3, SFXN3, MICAL3,
AOC3, RGS5, PTCRA, NFKBIZ, NGFR, CASQ2, NDRG1, ADGRB1, NKX2-3, SORBS1, URAD, NSG2, TMIE, NECAB2, ALDH18A1, FLCN, HBA2, CHAT, C7, CTC-435M10.3, SLCO2A1, GNB1, CDX2, HNRNPUL2-BSCL2, TRIB1,
JAML, CPXM2, SIRPA, ACTL6B, SIRPB3P, IFNGR2, FHL1, CALCOCO1, VPREB1, HOXC6, TNFRSF14, SEMA3B, BCL2L2, CPNE9, SUSD6, XPNPEP2, ASB2, ESYT2, SVIL, CD209, CSF1, LRTM2, SERPINA1, TSPAN11, APOBR,
LL0XNC01-16G2.1, MIB2, CHRDL2, VEGFA, SLC8A2, PPP1R16B, EFHD2, ARHGAP27, MICALL2, CLC, AKAP1, NRP2, IL4R, REG3A, PLXNA2, TGFBR2, MYO18A, ACSS1, CCN1, PGLYRP4, MINK1, ARHGEF1, RP11-671M22.4, RASSF5, PRODH,
C11orf96, PKD1P6, ITPKB, LYVE1, SIGLEC1, SLC12A7, ARHGEF10L, MRGPRD, PPIAP9, PDLIM3, DENND4B, ICAM1, KLF2, NOTCH1, CSRP1, GPR31, FGFR4, DUSP5, GEM, NEK2P4, MTMR11, NEURL1B, LGMN, TJP2, CH17-224D4.2,
DUSP1, SHISA7, MFN2, CTSZ, DGKZ, ILRUN, GPA33, RASA4, JOSD1, PHOX2A, KDM5D, SLC34A3, RP11-96J15.1, ARHGEF11, PTK2B, RTN1, GRIK3, MUC2, RTL3, PRPH, CPLX2, SEMA6A, PKD1, KDM6B, SPI1,
RAPGEF1, KHNYN, IL2RG, EIF4HP1, STAT5B, TBC1D3K, NPIPA1, GPR88, TSPAN2, SELE, TPM1, DNASE1, NLRP6, SOCS3, CMA1, ST14, PDE1B, RET, CCL21, CDC42EP5, BAHCC1, SEPTIN8, GRK5, ACAP3, APLNR,
ADAMDEC1, SEMA6D, MAU2, PCP4L1, REPIN1, USH1C, CHD5, BTG2, ATOH1, C1QTNF3, ATP1A3, MUC3A, ASH2LP1, IL22RA1, CAMK2G, RP11-206L10.2, LCN10, SLC27A2, KBTBD11, CRACD, SLC9A3, NPTN, CYP27A1, CYCSP39, ANO9,
CAPN15, PTPRF, ATXN2L, CTDSP2, PGM5, MLLT6, PLEKHA6, NFKBIA, LGALS2, SH2B3, DLL4, LRP5, MAN2C1, GATA6, UNC5CL, ITIH5, EGR1, MARCHF8, HCRTR1, SLC25A5P3, ARHGEF7, LRIG1, FHIP1B, ATP6V1B2, MAPK13
